Organism: Homo sapiens
Source: miEAA, miRTarBase mature

microRNAs (2):
hsa-miR-484, hsa-miR-99b-5p

microRNA set: UBL7
